Gene set: mir300
Species: Homo sapiens
Database: Harmonizome dataset GeneRIF Biological Term Annotations
Description: microRNA 300. microRNAs (miRNAs) are short (20-24 nt) non-coding RNAs that are involved in post-transcriptional regulation of gene expression in multicellular organisms by affecting both the stability and translation of mRNAs. miRNAs are transcribed by RNA polymerase II as part of capped and polyadenylated primary transcripts (pri-miRNAs) that can be either protein-coding or non-coding. The primary transcript is cleaved by the Drosha ribonuclease III enzyme to produce an approximately 70-nt stem-loop precursor miRNA (pre-miRNA), which is further cleaved by the cytoplasmic Dicer ribonuclease to generate the mature miRNA and antisense miRNA star (miRNA*) products. The mature miRNA is incorporated into a RNA-induced silencing complex (RISC), which recognizes target mRNAs through imperfect base pairing with the miRNA and most commonly results in translational inhibition or destabilization of the target mRNA. The RefSeq represents the predicted microRNA stem-loop. [provided by RefSeq, Sep 2009] (NCBI Entrez Gene Database, 100126297)
Set type: biological term
Association: gene-biological term associations from literature-supported statements describing functions of genes
Measurement: association by literature curation

Genes (2):
- MIR300 (microRNA 300)
- TWIST1 (twist family bHLH transcription factor 1)
